MSANTD2 (Homo sapiens): relations recorded in MSigDB transcription factor motif sets

MSANTD2 has its expression controlled by E4F1; ELF2; ELK1; ETS2; ETV4; ETV7; GABPA; GABPB1; GABPB2; GCM1; IRF7; MYOD1; NR1H3; POU1F1; RXRB; SP1.